Gene list: MP_ABSENT_EPIDERMIS_STRATUM_CORNEUM
Species: Mus musculus
Database: MSigDB 2026.2.Mm, Mammalian Phenotype Ontology
Description: absence of the outer layer of the epidermis, composed of several layers of keratinized non-nucleated cells
Exact source: MP:0001241

Members (8):
Brca2, Chuk, Irf6, Jup, Kdf1, Ripk4, Sfn, Trp63
